Pathway: Signaling events mediated by HDAC Class II
Species: Mus musculus
Database: NCI-Nature Pathway Interaction Database, Enrichment Map gene sets
Note: members projected from human orthologs

Genes (31):
- Hdac4 (histone deacetylase 4)
- Ywhab (tyrosine 3-monooxygenase/tryptophan 5-monooxygenase activation protein, beta polypeptide)
- Camk4 (calcium/calmodulin-dependent protein kinase IV)
- Gng2 (guanine nucleotide binding protein (G protein), gamma 2)
- Gata2 (GATA binding protein 2)
- Rfxank (regulatory factor X-associated ankyrin-containing protein)
- Ankra2 (ankyrin repeat family A member 2)
- Hdac6 (histone deacetylase 6)
- Mef2c (myocyte enhancer factor 2C)
- Tuba1b (tubulin, alpha 1B)
- Ube2i (ubiquitin-conjugating enzyme E2I)
- Srf (serum response factor)
- Hdac10 (histone deacetylase 10)
- Esr1 (estrogen receptor 1 (alpha))
- Hsp90aa1 (heat shock protein 90, alpha (cytosolic), class A member 1)
- Hdac11 (histone deacetylase 11)
- Hdac9 (histone deacetylase 9)
- Nr3c1 (nuclear receptor subfamily 3, group C, member 1)
- Grk2 (G protein-coupled receptor kinase 2)
- Hdac5 (histone deacetylase 5)
- Tubb2a (tubulin, beta 2A class IIA)
- Ran (RAN, member RAS oncogene family)
- Ncor2 (nuclear receptor co-repressor 2)
- Bcl6 (B cell leukemia/lymphoma 6)
- Bcor (BCL6 interacting corepressor)
- Ywhae (tyrosine 3-monooxygenase/tryptophan 5-monooxygenase activation protein, epsilon polypeptide)
- Ranbp2 (RAN binding protein 2)
- Hdac7 (histone deacetylase 7)
- Gnb1 (guanine nucleotide binding protein (G protein), beta 1)
- Hdac3 (histone deacetylase 3)
- Gata1 (GATA binding protein 1)
